# mitochondrial transcription factor activity

Organism: Canis lupus familiaris
Source: Gene Ontology annotations
Aspect: molecular function
Evidence codes: IBA biological aspect of ancestor; IEA electronic annotation

Interacting with the mitochondrial promoter DNA to modulate transcription by the mitochondrial RNA polymerase.

Genes annotated directly (4):
- TFB1M (transcription factor B1, mitochondrial): enables, IBA; IEA
- FOXO3 (forkhead box O3): enables, IEA
- TFB2M (transcription factor B2, mitochondrial): enables, IEA
- TFAM (transcription factor A, mitochondrial): enables, IBA; IEA

Identifier: GO:0034246
Synonyms: mitochondrial polymerase transcription factor activity; mitochondrial RNA polymerase binding promoter specificity activity; mitochondrial RNA polymerase core promoter proximal region sequence-specific DNA binding transcription factor activity; mitochondrial RNA polymerase core promoter sequence-specific DNA binding transcription factor activity; mitochondrial RNA polymerase transcription factor activity, sequence-specific DNA binding; mitochondrial sequence-specific DNA binding transcription factor activity
Parent terms: is a transcription regulator activity
